# GABA shunt

Organism: Bos taurus
Source: Gene Ontology annotations
Aspect: biological process
Evidence codes: IBA biological aspect of ancestor; IEA electronic annotation; IMP mutant phenotype; ISS sequence or structural similarity

The chemical reactions and pathways resulting in the formation of succinate from L-glutamate via gamma-aminobutyrate (GABA), bypassing two steps of the TCA cycle. It operates through the sequential conversion of glutamate to GABA by glutamate decarboxylase, transamination of GABA to succinic semialdehyde by GABA transaminase, and oxidation of succinic semialdehyde to succinate by succinate semialdehyde dehydrogenase.

Genes annotated directly (5):
- GAD2 (glutamate decarboxylase 2): involved in, IBA
- ALDH1A1 (aldehyde dehydrogenase 1 family member A1): involved in, ISS
- GAD1 (glutamate decarboxylase 1): involved in, ISS
- ALDH5A1 (aldehyde dehydrogenase 5 family member A1): involved in, IEA
- ABAT (4-aminobutyrate aminotransferase): involved in, IMP PMID:11561735; IEA

Identifier: GO:0006540
Synonyms: 4-aminobutyrate shunt; gamma aminobutyrate shunt; gamma-aminobutyrate shunt; glutamate decarboxylation to succinate
Parent terms: is a succinate metabolic process; is a glutamate metabolic process; is a proteinogenic amino acid metabolic process
